Organism: Canis lupus familiaris
Source: Gene Ontology annotations
Aspect: biological process
Evidence codes: IBA biological aspect of ancestor

Genes annotated directly (2):
- AZIN1 (antizyme inhibitor 1): involved in, IBA
- ODC1 (ornithine decarboxylase 1): involved in, IBA

GO term: putrescine biosynthetic process
The chemical reactions and pathways resulting in the formation of putrescine, 1,4-diaminobutane; putrescine can be synthesized from arginine or ornithine and is the metabolic precursor of spermidine and spermine.
Identifier: GO:0009446
Synonyms: putrescine anabolism; putrescine biosynthesis; putrescine formation; putrescine synthesis
Parent terms: is a polyamine biosynthetic process; is a putrescine metabolic process
